# RET signaling

Organism: Rattus norvegicus
Source: Reactome, Enrichment Map gene sets
Note: members projected from human orthologs

Genes (40):
Gfra4, Frs2, Ret, Gfra1, Gfra3, Sos1, Shc1, Prkca, Dok2, Gfra2, Dok5, Src, Pik3cd, Prkaca, Pik3r2, Gab2, Dok1, Pik3r3, Grb2, Pik3r1, Gdnf, Mapk7, Pdlim7, Dok6, Dok4,
Plcg1, Ptpn11, Grb7, Grb10, Pik3cb, Irs2, Nrtn, Prkacb, Pik3ca, Gab1, Rap1gap, Artn, Shank3, Shc3, Pspn

Identifier: R-RNO-8853659.1
